microRNA set: activating signal cointegrator 1 complex (GO:0099053)
Species: Mus musculus
Database: miEAA, GO Annotations indirect mature

microRNAs (5):
mmu-miR-124-3p, mmu-miR-3110-5p, mmu-miR-362-5p, mmu-miR-501-5p, mmu-miR-5125
